Organism: Dictyostelium discoideum
Source: Gene Ontology annotations
Aspect: molecular function
Evidence codes: IBA biological aspect of ancestor

Genes annotated directly (1):
- DDB_G0270734 (hypothetical protein): enables, IBA

GO term: U12 snRNA binding
Binding to a U12 small nuclear RNA (U12 snRNA).
Identifier: GO:0030626
Parent terms: is a snRNA binding
